TG(18:3(6Z,9Z,12Z)/18:3(6Z,9Z,12Z)/22:4(7Z,10Z,13Z,16Z))
Homo sapiens, Harmonizome dataset HMDB Metabolites of Enzymes

Link: http://www.hmdb.ca/metabolites/HMDB53074
Set type: metabolite
Association: protein-metabolite associations by manual literature curation
Measurement: association by literature curation

Genes (34):
APOA1, APOA4, APOA5, APOB, APOC3, APOE, CD36, CEL, CES1, CETP, CPT1A, CPT1B, CPT2, DGAT1, DGAT2, LIPA, LIPC, LIPE, LIPF, LIPG, LPL, MGLL, MOGAT1, MOGAT2, MOGAT3,
MTTP, P4HB, PLB1, PNLIP, PNLIPRP1, PNLIPRP2, PNPLA3, PNPLA4, SLC27A1
